Organism: Homo sapiens
Source: DisGeNET, all sources
Class: Disease or Syndrome

Score below 0.1, mostly text-mined (11):
- COL2A1 (collagen type II alpha 1 chain)
- IL10 (interleukin 10)
- C4B (complement C4B (Chido/Rodgers blood group))
- CD14 (CD14 molecule)
- HMGB1 (high mobility group box 1)
- IL1A (interleukin 1 alpha)
- CXCL8 (C-X-C motif chemokine ligand 8)
- MBL2 (mannose binding lectin 2)
- NT5E (5'-nucleotidase ecto)
- TLR2 (toll like receptor 2)
- TLR4 (toll like receptor 4)

Disease: Recurrent acute otitis media
UMLS: C0395866
